# HP_CHRONIC_BRONCHITIS

Organism: Homo sapiens
Source: MSigDB 2026.2.Hs, Human Phenotype Ontology

Chronic bronchitis. Chronic inflammation of the bronchi. [https://orcid.org/0000-0002-0736-9199]

Members (30):
ALMS1, CARMIL2, CCDC39, CCDC40, CFAP298, CFTR, DNAAF11, DNAAF4, DNAAF5, DNAH7, DNMT3B, DRC2, GUSB, HYDIN, IFT140, IFT54, ODAD2, ODAD3, POLD1, RAC2, RSPH4A, SCNN1A, SCNN1B, SCNN1G, SERPINA1,
SPAG1, TAP2, UBAP2L, ZBTB24, ZMYND10

Exact source: HP:0004469
